ATP transmembrane transporter activity
Homo sapiens, Harmonizome dataset GO Molecular Function Annotations 2023

Catalysis of the transfer of ATP, adenosine triphosphate, from one side of a membrane to the other. (Gene Ontology, GO_0005347)

Link: http://amigo.geneontology.org/amigo/term/GO:0005347
Set type: molecular function
Association: gene-molecular function associations from curated gene annotations
Measurement: association by literature curation

Genes (11):
- SLC35B1 (solute carrier family 35 member B1)
- SLC25A41 (solute carrier family 25 member 41)
- SLC25A5 (solute carrier family 25 member 5)
- SLC25A4 (solute carrier family 25 member 4)
- SLC25A23 (solute carrier family 25 member 23)
- SLC25A24 (solute carrier family 25 member 24)
- SLC25A42 (solute carrier family 25 member 42)
- SLC25A6 (solute carrier family 25 member 6)
- SLC25A25 (solute carrier family 25 member 25)
- SLC17A9 (solute carrier family 17 member 9)
- SLC25A17 (solute carrier family 25 member 17)
